Factor: HNRNPUL1 (heterogeneous nuclear ribonucleoprotein U like 1)
Organism: Homo sapiens
Source: GTRD 20.06 (part 1 of 2)
Method: at least one ChIP-seq meta-cluster of the factor in the promoter, -1000 to +100 bp from the transcription start site

Bound genes (5136):
A2M, AAAS, AAGAB, AAK1, AATF, ABAT, ABCA15P, ABCA5, ABCB10, ABCB4, ABCB9, ABCD3, ABCF1, ABCF2, ABHD1, ABHD12, ABHD13, ABHD14A, ABHD14A-ACY1, ABHD14B, ABHD16A, ABHD5, ABHD8, ABI2, ABL2,
ABRAXAS1, ABTB2, AC002470.1, AC003102.1, AC004771.3, AC004803.1, AC004895.1, AC005332.1, AC005342.1, AC005696.1, AC005786.2, AC005920.1, AC005921.2, AC006146.1, AC006449.6, AC006547.2, AC007881.3, AC007950.2, AC008443.4, AC008735.2, AC008738.1, AC008945.1, AC009126.1, AC009133.2, AC009133.4,
AC009166.1, AC009309.1, AC009812.1, AC009961.1, AC010198.1, AC010271.2, AC010319.3, AC010325.2, AC010333.3, AC010504.1, AC010654.1, AC010735.2, AC010761.1, AC010761.5, AC010761.6, AC011374.1, AC012306.2, AC012313.9, AC012358.3, AC012368.1, AC012615.1, AC012615.5, AC012676.3, AC015813.1, AC015849.2,
AC015912.3, AC016257.1, AC016700.3, AC016738.1, AC016773.1, AC017083.1, AC017100.1, AC017104.3, AC018766.1, AC020718.1, AC020908.2, AC020910.5, AC021016.3, AC022364.1, AC022613.2, AC023509.3, AC023906.3, AC025048.1, AC025287.2, AC026191.1, AC026803.2, AC027601.3, AC027644.3, AC034102.3, AC034198.2,
AC040904.1, AC064801.1, AC067750.1, AC067930.1, AC068473.5, AC068724.1, AC068888.2, AC073263.2, AC073508.3, AC074050.2, AC074212.1, AC078846.1, AC079305.1, AC079305.3, AC079447.1, AC080013.5, AC083843.2, AC084018.1, AC084018.2, AC084871.1, AC087289.2, AC087623.2, AC090844.2, AC091212.1, AC091271.1,
AC092143.2, AC092720.1, AC092941.2, AC092944.1, AC093484.4, AC093503.1, AC093512.1, AC093620.1, AC099343.2, AC100778.3, AC100830.2, AC100835.1, AC103591.3, AC104662.2, AC106028.2, AC110285.6, AC110769.1, AC110769.2, AC112907.1, AC112907.3, AC114488.3, AC114730.1, AC114956.3, AC117394.2, AC118553.1,
AC119427.1, AC120024.1, AC125611.3, AC126175.2, AC126763.1, AC132872.1, AC133552.5, AC133919.2, AC134772.1, AC134978.1, AC135048.3, AC137630.3, AC139530.1, AC142472.1, AC145207.2, AC145207.7, AC145285.3, AC145285.6, AC211476.2, AC233992.3, AC242426.2, AC242426.3, AC243585.2, AC245014.3, AC245140.2,
ACAA1, ACADS, ACADSB, ACADVL, ACAT2, ACBD4, ACER2, ACIN1, ACKR2, ACLY, ACO1, ACOT11, ACOT13, ACOX1, ACOX3, ACP2, ACSF3, ACSL4, ACSL6, ACSM3, ACSS2, ACSS3, ACTB, ACTG1, ACTMAP,
ACTN4, ACTR1B, ACTR3, ACTR3C, ACTR5, ACTR8, ACVR1, ACVR1C, ACY1, ACYP2, ADAM17, ADAM22, ADAM9, ADAP2, ADARB1, ADAT1, ADAT2, ADAT3, ADCK1, ADCY6, ADCY6-DT, ADD1, ADD3, ADGRG6, ADH4,
ADH5, ADH6, ADISSP, ADK, ADNP, ADO, ADPGK, ADPRM, ADPRS, ADRM1, ADSL, ADSS2, AF129408.1, AFDN, AFF1, AFG2A, AFM, AFMID, AFTPH, AGBL3, AGBL5, AGBL5-AS1, AGFG2, AGL, AGMAT,
AGPAT4, AGPS, AGPS-DT, AGRN, AHCTF1, AHCY, AHCYL1, AHI1, AHI1-DT, AHSA2P, AIFM2, AIMP2, AJUBA, AK1, AK4, AK6, AKAP10, AKAP17A, AKAP19, AKAP6, AKAP8, AKIRIN1, AKR1B1, AKR1C4, AL008635.1,
AL020996.1, AL023803.3, AL031123.2, AL031432.3, AL031665.2, AL034349.1, AL049796.1, AL080276.2, AL109614.1, AL109933.1, AL117335.1, AL117378.2, AL121790.2, AL121906.1, AL132712.1, AL133396.2, AL135905.1, AL135999.3, AL136131.3, AL136309.4, AL136964.1, AL137060.3, AL137802.2, AL137856.1, AL138831.2,
AL157938.2, AL158835.2, AL161729.1, AL161938.1, AL162231.2, AL162311.3, AL353622.2, AL353708.1, AL353771.1, AL354892.1, AL355075.4, AL356488.2, AL358933.1, AL359711.2, AL359878.1, AL360012.1, AL390719.2, AL391262.1, AL392046.1, AL449266.1, AL513211.1, AL513320.1, AL590787.1, AL591845.1, AL592166.1,
AL592494.2, AL596094.1, AL645941.1, AL645941.3, AL691432.2, AL691482.3, AL731577.2, AL732314.6, AL807757.2, ALAD, ALAS1, ALB, ALDH18A1, ALDH1B1, ALDH9A1, ALDOA, ALG1, ALG11, ALG2, ALG3, ALG5, ALKBH4, ALYREF, AMACR, AMFR,
AMMECR1L, AMN, AMN1, AMN1-AS1, AMOTL2, AMPD3, AMZ2, ANAPC11, ANAPC16, ANAPC2, ANGEL1, ANGPTL3, ANGPTL8, ANKAR, ANKEF1, ANKFY1, ANKMY1, ANKMY2, ANKRD11, ANKRD12, ANKRD13D, ANKRD16, ANKRD17, ANKRD17-DT, ANKRD23,
ANKRD36, ANKRD39, ANKRD40, ANKS1A, ANKS4B, ANO10, ANO6, ANO7, ANPEP, ANTKMT, ANXA11, ANXA4, AOPEP, AP000255.1, AP000347.2, AP000769.2, AP000894.4, AP001062.1, AP001062.2, AP001062.3, AP001267.2, AP001267.4, AP001269.4, AP001432.1, AP001437.1,
AP001619.1, AP001781.1, AP003068.3, AP004609.3, AP005329.3, AP1B1, AP1S1, AP3B1, AP3M1, AP3S2, AP4B1, AP4E1, AP4M1, AP4S1, AP5S1, AP5Z1, APAF1, APBB2, API5, APIP, APLF, APMAP, APOA2, APOB, APOE,
APOH, APP, APP-DT, APPL1, APTX, ARAP1, ARFGAP1, ARFGAP2, ARFGEF2, ARFIP1, ARFRP1, ARG2, ARGLU1, ARHGAP1, ARHGAP12, ARHGAP24, ARHGAP29, ARHGAP4, ARHGDIA, ARHGEF1, ARHGEF12, ARHGEF16, ARHGEF18, ARHGEF28, ARHGEF37,
ARHGEF7, ARID1A, ARID1B, ARID2, ARID4B, ARIH1, ARK2N, ARL14EP, ARL15, ARL16, ARL2, ARL2-SNX15, ARL2BP, ARL3, ARL4A, ARL4D, ARL5A, ARL6IP1, ARL6IP4, ARL6IP6, ARL8B, ARMC2, ARMC5, ARMC7, ARPC1A,
ARPC2, ARPC4, ARPC4-TTLL3, ARPC5, ARPC5L, ARPP19, ARRDC2, ARRDC3, ARRDC3-AS1, ASAH1, ASB1, ASB6, ASCC1, ASCC2, ASCC3, ASH1L, ASIC1, ASL, ASNS, ASPSCR1, ASTN2, ASXL1, ASXL2, ATAD2, ATAD2B,
ATAD3A, ATAT1, ATF1, ATF3, ATF5, ATF7IP2, ATG10, ATG13, ATG16L1, ATG16L2, ATG4B, ATG5, ATG7, ATIC, ATL2, ATP11A, ATP13A4, ATP1A1, ATP1A1-AS1, ATP1B1, ATP2B1, ATP5F1E, ATP5MC3, ATP5ME, ATP5MJ,
ATP6V0B, ATP6V0D1, ATP6V0D1-DT, ATP6V0E2, ATP6V0E2-AS1, ATP6V1C1, ATP6V1F, ATP7B, ATP8B1-AS1, ATP9B, ATPAF2, ATR, ATRAID, ATRN, ATXN1L, ATXN2L, ATXN7, AUP1, AURKAIP1, AVL9, AVPI1, AXIN2, AXL, AZI2, B3GALNT2,
B3GALT1-AS1, B3GALT6, B3GALT9, B3GAT3, B4GALT1-AS1, B4GALT6, B4GALT7, B4GAT1, B4GAT1-DT, B9D1, BACC1, BACE1, BAD, BAG6, BAHCC1, BAP1, BAX, BAZ1A, BAZ2A, BBC3, BBX, BCAR1, BCAR3, BCAS3, BCKDK,
BCL2L1, BCL2L11, BCL2L2, BCL2L2-PABPN1, BCL7C, BCLAF1, BCO1, BCR, BET1L, BHLHE40, BHLHE40-AS1, BICD1, BICD2, BICRA, BICRA-AS2, BIRC2, BIRC5, BIRC6, BKGD, BLCAP, BLMH, BLOC1S5, BLOC1S5-TXNDC5, BLOC1S6, BLTP2,
BMPR1A, BNIP2, BNIP3, BNIP3L, BOD1L1, BOLA1, BOLA3, BOLA3-DT, BORA, BORCS8, BPHL, BPTF, BRD2, BRD3OS, BRICD5, BRIX1, BRMS1L, BRWD1, BSCL2, BTBD1, BTBD16, BTD, BTK, BTNL12P, BUB1,
BUD13, BUD13-DT, BX284668.6, BX323046.1, BZW1, BZW1-AS1, BZW2, C11orf24, C11orf68, C11orf98, C12orf57, C14orf93, C16orf46, C16orf86, C16orf95, C16orf95-DT, C17orf100, C17orf75, C18orf32, C18orf54, C19orf12, C19orf47, C1orf122, C1orf50, C21orf58,
C21orf91, C22orf46P, C2CD5, C2orf15, C2orf42, C2orf68, C2orf76, C2orf92, C3, C4BPA, C4orf36, C5, C5orf24, C6orf120, C6orf132, C6orf136, C6orf47, C6orf62, C7orf25, C8A, C8G, C8orf33, C8orf76, C8orf82, C9orf163,
C9orf43, C9orf78, CA8, CAB39, CAB39L, CABIN1, CABLES2, CACFD1, CACTIN, CACUL1, CACYBP, CADM1, CALM1, CALM2, CALM3, CALR, CAMK2N1, CAMLG, CAMTA2, CANT1, CANX, CAP1, CAPN10, CAPN10-DT, CAPN7,
CAPNS1, CAPRIN1, CAPRIN2, CAPS2, CAPZA1, CAPZA2, CARD19, CARHSP1, CARHSP1-DT, CARMIL1, CARS1, CARS2, CASC3, CASKIN2, CASP2, CASP7, CAST, CASZ1, CATSPER2P1, CATSPERD, CBFA2T2, CBLL1, CBLN3, CBX1, CBX3,
CBX4, CBX5, CBX8, CC2D1B, CCDC106, CCDC116, CCDC12, CCDC137P1, CCDC138, CCDC142, CCDC150, CCDC157, CCDC18, CCDC183, CCDC186, CCDC24, CCDC34, CCDC43, CCDC47, CCDC51, CCDC57, CCDC6, CCDC78, CCDC82, CCDC83,
CCDC86, CCDC88A, CCDC9, CCDC91, CCDC97, CCHCR1, CCN1, CCNC, CCND3, CCNDBP1, CCNJ, CCNK, CCNL1, CCNL2, CCNT2, CCNYL1, CCR5AS, CCRL2, CCSER2, CCT4, CCT7, CCT8, CD164, CD320, CD68,
CD99, CDC25C, CDC37, CDC40, CDC42, CDC42EP4, CDC42SE1, CDC42SE2, CDC45, CDC73, CDCA4, CDCA5, CDH16, CDH24, CDHR2, CDIP1, CDK12, CDK13, CDK19, CDK4, CDK5RAP1, CDK5RAP3, CDKN1A, CDKN1B, CDKN2AIP,
CDKN2B, CDKN2C, CDKN2D, CDKN3, CDNF, CDR2, CDR2-DT, CDRT15P3, CEBPA, CEBPA-DT, CEBPB-AS1, CEMIP2, CEMP1, CENPN, CENPP, CENPS, CENPS-CORT, CENPT, CENPU, CENPX, CEP112, CEP120, CEP126, CEP131, CEP135,
CEP170B, CEP192, CEP20, CEP250, CEP295, CEP350, CEP57, CEP57L1, CEP68, CEP70, CEP76, CEP83, CEP83-DT, CEP95, CEPT1, CERCAM, CERS6, CES2, CFAP20, CFAP210, CFAP251, CFAP410, CFAP53, CFAP96, CFAP99,
CFH, CFL1, CFL2, CFLAR, CGN, CGRRF1, CHAF1B, CHAMP1, CHCHD1, CHCHD7, CHCT1, CHD1, CHD1L, CHD2, CHD4, CHD9, CHDH, CHEK1, CHMP1B, CHMP2A, CHMP2B, CHMP4B, CHMP6, CHP1, CHPF,
CHRAC1, CHSY1, CHTF8, CIAO1, CIAO2B, CIAPIN1, CILK1, CIPC, CIRBP, CIRBP-AS1, CISD3, CITED2, CIZ1, CLASP1, CLASRP, CLCC1, CLCN3, CLCN5, CLCN6, CLCN7, CLDN1, CLDN16, CLDND2, CLEC16A, CLEC4OP,
CLIC1, CLIC4, CLIP1, CLK1, CLK2, CLK3, CLPP, CLTC, CLUH, CMC1, CMC2, CMTM3, CMTR1, CMTR2, CNBD2, CNDP2, CNGA1, CNIH1, CNIH2, CNKSR3, CNN3, CNNM2, CNNM3, CNOT11, CNOT6,
CNOT6L, CNOT8, CNOT9, CNP, CNPPD1, CNST, CNTD1, CNTLN, CNTRL, CNTROB, COA3, COA5, COA6, COA6-AS1, COBL, COBLL1, COCH, COG1, COG2, COG5, COL2A1, COL6A4P1, COLCA1, COMMD1, COMMD2,
COMMD8, COMT, COMTD1, COPB1, COPS5, COPS7B, COPS8, COPS8-DT, COPS9, COQ10B, COQ4, COQ6, COQ8A, COQ9, CORO1C, CORO6, CORO7, COX10, COX18, COX19, COX20, COX4I1, COX5A, COXFA4L3, CPB2,
CPB2-AS1, CPD, CPEB2, CPEB2-DT, CPED1, CPLX2, CPN1, CPNE1, CPPED1, CPSF1, CPSF2, CPSF4, CRB3, CRBN, CREB1, CREB3, CREB3L2, CREBL2, CREBRF, CRELD1, CREM, CRKL, CRLS1, CROCCP2, CRTAP,
CRTC2, CRYBG3, CRYM, CRYZL2P, CRYZL2P-SEC16B, CS, CSDE1, CSKMT, CSNK1A1, CSNK1D, CSNK2A1, CSNK2B, CSPP1, CSRNP1, CSRNP2, CSTF3, CSTF3-DT, CTBP1, CTBP1-DT, CTDNEP1, CTDP1, CTDSP1, CTDSP2, CTNNB1, CTNNBL1,
CTNS, CTR9, CTSA, CTSB, CTSL, CTTNBP2, CUL4A, CUL5, CUL7, CUL9, CXADR, CXXC5, CXXC5-AS1, CYB561A3, CYB561D1, CYB5R5, CYC1, CYCS, CYP20A1, CYP27A1, CYP2AC1P, CYP51A1, CYP51A1-AS1, CYREN, CYRIB,
CYSTM1, CZIB, CZIB-DT, DAB1, DAGLA, DALRD3, DANCR, DAP3, DAPK1, DBF4, DBI, DBIL5P, DBNL, DBP, DCAF11, DCAF17, DCAF5, DCAF6, DCAF7, DCAF8, DCBLD2, DCDC2, DCK, DCLRE1B, DCP1A,
DCP1B, DCTN2, DCUN1D2, DCUN1D3, DCUN1D4, DCXR, DCXR-DT, DDAH2, DDB1, DDC, DDIT3, DDIT4, DDX1, DDX18, DDX19A, DDX19A-DT, DDX20, DDX23, DDX39B, DDX3X, DDX46, DDX5, DDX51, DDX54, DDX59,
DDX6, DEAF1, DECR2, DEDD2, DEF8, DENND1B, DENND4A, DENND4C, DENND5A, DENND6A, DENND6A-DT, DENR, DEPDC1B, DEPDC5, DEPDC7, DERL1, DESI2, DEXI, DGAT1, DGAT2, DGAT2-DT, DGCR8, DGKQ, DHCR24, DHCR7,
DHCR7-DT, DHPS, DHRS1, DHRS2, DHRS4, DHRS4-AS1, DHTKD1, DHX30, DHX33, DHX34, DHX35, DHX9, DIABLO, DIAPH1, DICER1, DICER1-AS1, DIDO1, DIMT1, DIP2A, DIPK1A, DISC1, DISP3, DLAT, DLC1, DLEU2,
DLG4, DLGAP4, DLGAP4-AS1, DLL1, DLST, DMPK, DMTF1, DMTF1-AS1, DNAAF19, DNAAF9, DNAH14, DNAI1, DNAI4, DNAJA1, DNAJA2, DNAJA2-DT, DNAJA3, DNAJB1, DNAJB14, DNAJB2, DNAJB4, DNAJC10, DNAJC19, DNAJC3, DNAJC3-DT,
DNAJC4, DNAJC5, DNAJC7, DNAJC9-AS1, DNLZ, DNM1, DNM1L, DNMT3A, DNMT3B, DNPEP, DNPEP-AS1, DNPH1, DNTTIP1, DOCK1, DOCK4, DOCK6, DOCK7, DOLK, DOP1A, DPH3, DPH7, DPP3, DPP4, DPP8, DPY19L3,
DPY19L3-DT, DPY19L4, DPY30, DR1, DRAM2, DRAP1, DRC10, DRC4, DRC7, DRG1, DRG2, DSCC1, DSG1-AS1, DSP, DSP-AS1, DST, DTD1, DTD2, DTL, DTWD1, DTWD2, DTYMK, DUS1L, DUS4L, DUSP16,
DUSP22, DUSP28, DUSP3, DUSP6, DVL2, DXO, DYNC2I1, DYNLL1, DYNLL2-DT, DYNLT1, DYNLT2, DYRK1A, DYRK3, DYRK3-AS1, E2F2, E2F6, E2F8, EARS2, ECD, ECE1, ECE2, ECHDC2, ECI1, ECI2, ECI2-DT,
ECPAS, EDC4, EDEM2, EDF1, EDRF1, EDRF1-DT, EED, EEF1A1, EEF1A1P23, EEF1AKMT1, EEF1AKMT2, EEF1D, EEFSEC, EFCAB13, EFCAB14, EFEMP2, EFHB, EFHC1, EFL1, EFTUD2, EGR1, EHD1, EI24, EIF1, EIF1B,
EIF2AK1, EIF2B1, EIF2B4, EIF2D, EIF2S2, EIF3B, EIF3D, EIF3F, EIF3G, EIF3J, EIF3J-DT, EIF3M, EIF4A1, EIF4A2, EIF4A3, EIF4B, EIF4E, EIF4E2, EIF4EBP2, EIF4G2, EIF5, EIF5B, ELAC1, ELAC2, ELAPOR2,
ELAVL1, ELF1, ELF2, ELF3, ELK1, ELK4, ELMOD3, ELOA-AS1, ELOVL2, ELOVL2-AS1, ELP3, ELP5, EMBP1, EMC1, EMC1-AS1, EMC6, EMC8, EMC9, EME1, EME2, EML2, EMP2, EMX1, ENC1, ENDOV,
ENKD1, ENKUR, ENO1, ENO1-AS1, ENO3, ENOPH1, ENOSF1, ENPP3, ENSG00000004866, ENSG00000064489, ENSG00000105793, ENSG00000111671, ENSG00000111850, ENSG00000119812, ENSG00000120709, ENSG00000124593, ENSG00000139323, ENSG00000150526, ENSG00000151327, ENSG00000156273, ENSG00000158169, ENSG00000164053, ENSG00000167774, ENSG00000169093, ENSG00000170919,
ENSG00000176700, ENSG00000180071, ENSG00000181222, ENSG00000182621, ENSG00000184414, ENSG00000186184, ENSG00000186301, ENSG00000187534, ENSG00000188002, ENSG00000188280, ENSG00000188365, ENSG00000196096, ENSG00000196295, ENSG00000196605, ENSG00000197099, ENSG00000197536, ENSG00000197670, ENSG00000197912, ENSG00000200084, ENSG00000203546, ENSG00000204529, ENSG00000204685, ENSG00000204860, ENSG00000205534, ENSG00000206828,
ENSG00000211674, ENSG00000213160, ENSG00000213888, ENSG00000215154, ENSG00000215838, ENSG00000215878, ENSG00000216331, ENSG00000218617, ENSG00000220804, ENSG00000223635, ENSG00000223725, ENSG00000223745, ENSG00000224032, ENSG00000224043, ENSG00000224086, ENSG00000224093, ENSG00000224157, ENSG00000224311, ENSG00000224467, ENSG00000224505, ENSG00000224579, ENSG00000225650, ENSG00000225813, ENSG00000225850, ENSG00000226419,
ENSG00000226580, ENSG00000226747, ENSG00000226944, ENSG00000227036, ENSG00000227110, ENSG00000227398, ENSG00000227722, ENSG00000228043, ENSG00000228065, ENSG00000228201, ENSG00000228265, ENSG00000228274, ENSG00000228323, ENSG00000228624, ENSG00000228782, ENSG00000228791, ENSG00000228801, ENSG00000229140, ENSG00000229539, ENSG00000229582, ENSG00000229766, ENSG00000229931, ENSG00000229947, ENSG00000229988, ENSG00000230021,
ENSG00000230046, ENSG00000230084, ENSG00000230530, ENSG00000230595, ENSG00000230658, ENSG00000230695, ENSG00000230832, ENSG00000231188, ENSG00000231304, ENSG00000231770, ENSG00000231840, ENSG00000231988, ENSG00000232098, ENSG00000232104, ENSG00000233203, ENSG00000233255, ENSG00000233396, ENSG00000233720, ENSG00000233937, ENSG00000234678, ENSG00000234690, ENSG00000235501, ENSG00000235790, ENSG00000235945, ENSG00000236200,
ENSG00000236269, ENSG00000236514, ENSG00000236519, ENSG00000236540, ENSG00000237298, ENSG00000237753, ENSG00000237854, ENSG00000238123, ENSG00000238221, ENSG00000238287, ENSG00000238290, ENSG00000239969, ENSG00000240790, ENSG00000241146, ENSG00000242111, ENSG00000242242, ENSG00000242797, ENSG00000243193, ENSG00000244167, ENSG00000244879, ENSG00000245059, ENSG00000245281, ENSG00000245322, ENSG00000245750, ENSG00000245910,
ENSG00000245958, ENSG00000246263, ENSG00000246334, ENSG00000246560, ENSG00000246851, ENSG00000247324, ENSG00000247735, ENSG00000248015, ENSG00000248121, ENSG00000248161, ENSG00000248861, ENSG00000248925, ENSG00000249085, ENSG00000249141, ENSG00000249333, ENSG00000250264, ENSG00000250622, ENSG00000250666, ENSG00000250678, ENSG00000251526, ENSG00000252211, ENSG00000253120, ENSG00000253257, ENSG00000253320, ENSG00000253428,
ENSG00000253552, ENSG00000253582, ENSG00000253603, ENSG00000253669, ENSG00000253720, ENSG00000253920, ENSG00000254732, ENSG00000254779, ENSG00000254860, ENSG00000254979, ENSG00000255050, ENSG00000255145, ENSG00000255254, ENSG00000255292, ENSG00000255432, ENSG00000255439, ENSG00000255517, ENSG00000255568, ENSG00000255966, ENSG00000255992, ENSG00000256159, ENSG00000256407, ENSG00000256825, ENSG00000256950, ENSG00000257303,
ENSG00000257433, ENSG00000257839, ENSG00000258101, ENSG00000258186, ENSG00000258406, ENSG00000258457, ENSG00000258539, ENSG00000258924, ENSG00000258941, ENSG00000259132, ENSG00000259164, ENSG00000259215, ENSG00000259347, ENSG00000259579, ENSG00000259641, ENSG00000259826, ENSG00000260000, ENSG00000260018, ENSG00000260101, ENSG00000260170, ENSG00000260233, ENSG00000260342, ENSG00000260352, ENSG00000260430, ENSG00000260475,
ENSG00000260669, ENSG00000260729, ENSG00000260735, ENSG00000260874, ENSG00000260927, ENSG00000261029, ENSG00000261067, ENSG00000261071, ENSG00000261423, ENSG00000261427, ENSG00000261431, ENSG00000261485, ENSG00000261717, ENSG00000262001, ENSG00000262099, ENSG00000262271, ENSG00000262304, ENSG00000262583, ENSG00000262660, ENSG00000263020, ENSG00000263293, ENSG00000263884, ENSG00000263963, ENSG00000264300, ENSG00000264538,
ENSG00000264630, ENSG00000265342, ENSG00000266086, ENSG00000266929, ENSG00000266969, ENSG00000267140, ENSG00000267265, ENSG00000267280, ENSG00000267314, ENSG00000267395, ENSG00000267416, ENSG00000267422, ENSG00000267598, ENSG00000267653, ENSG00000267699, ENSG00000267740, ENSG00000267852, ENSG00000267858, ENSG00000268083, ENSG00000268173, ENSG00000268230, ENSG00000268643, ENSG00000269038, ENSG00000269580, ENSG00000269859,
ENSG00000269961, ENSG00000270084, ENSG00000270177, ENSG00000270419, ENSG00000270504, ENSG00000270604, ENSG00000270673, ENSG00000271040, ENSG00000271099, ENSG00000271119, ENSG00000271380, ENSG00000271443, ENSG00000271784, ENSG00000271849, ENSG00000271855, ENSG00000272081, ENSG00000272086, ENSG00000272145, ENSG00000272172, ENSG00000272192, ENSG00000272205, ENSG00000272273, ENSG00000272277, ENSG00000272502, ENSG00000272523,
ENSG00000272524, ENSG00000272556, ENSG00000272645, ENSG00000272663, ENSG00000272677, ENSG00000272679, ENSG00000272772, ENSG00000272888, ENSG00000272916, ENSG00000272933, ENSG00000273004, ENSG00000273047, ENSG00000273062, ENSG00000273154, ENSG00000273155, ENSG00000273184, ENSG00000273269, ENSG00000273432, ENSG00000273537, ENSG00000273571, ENSG00000273596, ENSG00000273674, ENSG00000273724, ENSG00000274322, ENSG00000274430,
ENSG00000274605, ENSG00000274760, ENSG00000274922, ENSG00000275198, ENSG00000275395, ENSG00000275645, ENSG00000275646, ENSG00000275674, ENSG00000275948, ENSG00000276784, ENSG00000277108, ENSG00000277444, ENSG00000277460, ENSG00000277599, ENSG00000277602, ENSG00000277967, ENSG00000278013, ENSG00000278050, ENSG00000278144, ENSG00000278217, ENSG00000278922, ENSG00000278952, ENSG00000279069, ENSG00000279140, ENSG00000279257,
ENSG00000279259, ENSG00000279283, ENSG00000279368, ENSG00000279407, ENSG00000279491, ENSG00000279591, ENSG00000279613, ENSG00000279692, ENSG00000279742, ENSG00000279799, ENSG00000279824, ENSG00000279840, ENSG00000279879, ENSG00000279901, ENSG00000280057, ENSG00000280129, ENSG00000280152, ENSG00000280161, ENSG00000280233, ENSG00000280331, ENSG00000280440, ENSG00000280571, ENSG00000280607, ENSG00000280717, ENSG00000280916,
ENSG00000280987, ENSG00000281311, ENSG00000281501, ENSG00000281938, ENSG00000282527, ENSG00000282827, ENSG00000282836, ENSG00000282988, ENSG00000283189, ENSG00000283352, ENSG00000283430, ENSG00000283563, ENSG00000283580, ENSG00000283635, ENTPD1-AS1, ENTPD3-AS1, ENTR1, EPAS1, EPB41, EPB41L5, EPC2, EPCAM, EPN1, EPS15-AS1, EPS8,
ERBB2, ERBIN, ERC1, ERCC4, ERCC6L2, ERCC6L2-AS1, ERF, ERGIC3, ERI1, ERI2, ERLIN1, ERLIN2, ERLN, ERMARD, ERMP1, ERN1, ERP29, ERRFI1, ERVK3-1, ESCO1, ESF1, ESPN, ESYT1, ESYT2, ETAA1,
ETF1, ETFA, ETS2, ETV2, ETV4, ETV5, ETV6, EVA1B, EVI5, EWSR1, EXD1, EXD3, EXO5, EXOC2, EXOC3L4, EXOSC10, EXOSC3, EXOSC6, EXOSC7, EXOSC8, EXTL3, EZH2, EZR, F11, FAABTP,
FAAH, FAAP100, FABP1, FABP5P3, FADS1, FADS2, FAF1, FAF2, FAHD2A, FAIM, FAM114A2, FAM117B, FAM120B, FAM131A, FAM133B, FAM135A, FAM138E, FAM13B, FAM149B1, FAM161A, FAM161B, FAM162A, FAM174C, FAM187A, FAM193A,
FAM219A, FAM222A, FAM227B, FAM76B, FAM86HP, FAN1, FANCA, FANCE, FANCI, FARS2, FASN, FASTK, FASTKD3, FASTKD4, FASTKD5, FAT1, FAUP4, FBF1, FBH1, FBLN1, FBRS, FBXL17, FBXL18, FBXL5, FBXL6,
FBXO17, FBXO22, FBXO31, FBXO33, FBXO34, FBXO34-AS1, FBXO36, FBXO4, FBXO41, FBXO45, FBXO48, FBXO5, FBXO7, FBXO9, FBXW11, FBXW2, FBXW5, FBXW7, FBXW8, FCGRT, FCHO2, FCHSD2, FCSK, FDXR, FER,
FGA, FGB, FGD4, FGD6, FGFR4, FGG, FGGY, FGL1, FHOD1, FIBCD1, FIBP, FITM2, FIZ1, FKBP15, FKBP1A, FKBP2, FKBP3, FKBP7, FLJ30679, FLNA, FLOT1, FLVCR1, FLVCR1-DT, FLYWCH1, FMC1,
FMC1-LUC7L2, FMNL2, FN1, FNDC3A, FNTA, FOCAD-AS1, FOS, FOSL1, FOXA1, FOXA2, FOXA3, FOXJ3, FOXK2, FOXM1, FOXN2, FOXO3, FOXP1, FOXP4-AS1, FOXRED1, FRAT1, FRAT2, FRG1, FRG1-DT, FRG1CP, FRG1HP,
FRS3, FSCN1, FSIP2, FST, FTCDNL1, FTH1, FTL, FTSJ1, FUOM, FUS, FXN, FXR1, FXYD2, FYCO1, FYN, FYTTD1, FZD5, FZD9, FZR1, G2E3, G3BP1P1, G3BP2, G6PC1, G6PC3, G6PD,
GABARAPL2, GABPB1, GADD45A, GADD45GIP1, GALE, GALM, GALNS, GALNT10, GALT, GAN, GAPDH, GAPVD1, GARS1, GART, GAS2, GAS2L1, GAS2L3, GAS5, GATA2, GATA4, GATAD1, GATAD2A, GATC, GCC1, GCC2,
GCC2-AS1, GCFC2, GCH1, GCHFR, GCLC, GCLM, GCN1, GDE1, GDF15, GDF5, GDI2, GEMIN4, GEMIN5, GEMIN6, GEMIN7, GEN1, GET1, GET4, GFER, GFI1, GFPT1, GFUS, GGA2, GGA3, GGCTP1,
GGCX, GGH, GGNBP2, GGPS1, GGT7, GID4, GID8, GINM1, GINS4, GIPC1, GJB1, GK5, GLB1L, GLIS2, GLO1, GLOD4, GLT8D2, GLTPD2, GLUD1, GLUL, GLYCTK, GLYR1, GMCL1, GMDS-DT, GMNN,
GMPPB, GNB2, GNE, GNL3, GNMT, GNPNAT1, GNPTG, GOLGA1, GOLGA2, GOLGA5, GOLGA7, GOLIM4, GOLM2, GOLPH3, GOLT1A, GOPC, GORASP2, GOT2, GP1BB, GP6, GPAA1, GPANK1, GPATCH2L, GPBP1L1, GPCPD1,
GPHN, GPI, GPN2, GPN3, GPR137, GPR160, GPR39, GPRC5C, GPS2, GPSM2, GPT, GPT2, GPX1, GPX4, GRAMD2B, GRB2, GRB7, GRK4, GRK5, GRSF1, GSDMD, GSE1, GSN, GSPT1, GSTCD,
GSTO1, GSTZ1, GTF2A1, GTF2A1-AS1, GTF2E2, GTF2H3, GTF2H4, GTF2H5, GTF2I, GTF2IP12, GTF2IRD1P1, GTF3C1, GTF3C2, GTF3C2-AS2, GTF3C3, GTF3C6, GTPBP2, GTPBP4, GUCD1, GUSBP11, GUSBP2, GVQW3, GXYLT1, GYS1, GZF1,
H1-0, H1-3, H1-4, H1-5, H2AC11, H2AC12, H2AC13, H2AC15, H2AC17, H2AC20, H2AC25, H2AC6, H2AC7, H2AC9P, H2AX, H2BC11, H2BC12, H2BC13, H2BC15, H2BC17, H2BC21, H2BC4, H2BC7, H3-3B, H3C10,
H3C12, H3C4, H3C9P, H3P1, H4C4, H4C8, HAAO, HACD3, HACE1, HACL1, HADHA, HADHB, HAGHL, HAPSTR1, HARBI1, HASPIN, HAUS2, HAUS3, HAUS8, HAVCR1, HBE1, HBG2, HBP1, HBS1L, HCFC1R1,
HCFC2, HCG18, HCG27, HDAC1, HDAC2, HDAC5, HDDC3, HDGF, HDHD2, HDLBP, HEATR5A, HEATR5A-DT, HEBP2, HECTD1, HECTD4, HEMK2, HERC3, HERPUD1, HERPUD2, HERPUD2-AS1, HES4, HEXA, HEXA-AS1, HEXD, HEXIM1,
HEXIM2, HEY2, HEY2-AS1, HGD, HGFAC, HGS, HIBADH, HIC1, HIGD1A, HILPDA, HILPDA-AS1, HINT3, HIP1, HIPK3, HIRA, HIRIP3, HISLA, HIST1H3B, HIVEP1, HJV, HK2, HK2-DT, HLA-DMA, HLCS, HM13,
HM13-AS1, HMG20A, HMG20B, HMGA1, HMGB1, HMGB2, HMGB3P22, HMGCS1, HMGN2, HMGN4, HMMR, HMOX1, HMOX2, HNF4A, HNF4G, HNMT, HNRNPA0, HNRNPA1, HNRNPA2B1, HNRNPA3, HNRNPAB, HNRNPD, HNRNPDL, HNRNPF, HNRNPH1,
HNRNPH3, HNRNPK, HNRNPL, HNRNPM, HNRNPR, HNRNPU, HNRNPUL1, HNRNPUL2, HNRNPUL2-BSCL2, HOMER1, HOMEZ, HOOK2, HPCAL1, HPF1, HPN, HPS3, HPS4, HPS6, HS6ST1, HSD17B11, HSD17B2, HSP90AA1, HSP90AB1, HSP90B1, HSPA14,
HSPA1B, HSPA8, HSPD1, HSPE1, HSPE1-MOB4, HTRA2, HUS1, HYAL3, IARS1, ICA1L, ICAM4, ICE2, ID1, ID2, ID2-AS1, IDH1, IDI1, IDUA, IER5L, IFFO2, IFNGR1, IFT122, IFT140, IFT38, IFT52,
IFT54, IGDCC3, IGF2BP2, IGF2BP3, IGFBP1, IGHMBP2, IGLJ4, IGLV3-19, IGLV3-21, IGLV3-32, IKBIP, IKBKG, IKZF5, IL17RB, IL18R1, IL1R1, IL34, IL4I1, IL4R, IL5, IL5RA, IL6ST, IL6ST-DT, ILF2, ILK,
IMMP2L, IMMT, IMPA2, IMPDH2, INCA1, ING1, ING2, ING2-DT, ING5, INKA2, INKA2-AS1, INO80C, INO80E, INPP5A, INPP5K, INSR, INTS10, INTS12, INTS14, INTS6, INTS6-AS1, INTS6L, INTS6L-AS1, INTS8, IPO11,
IPO13, IQCE, IQCH, IQCK, IQGAP2, IQSEC1, IRAG1-AS1, IRF2, IRF2-DT, IRF2BP2, IRS1, ISCA1, ISCA2, ISG15, ISM1, ISOC2, IST1, ITCH, ITFG1, ITGAE, ITGAV, ITGB1, ITGB1-DT, ITGB5, ITPR2
